Organism: Mus musculus
Source: MSigDB 2026.2.Mm, Mammalian Phenotype Ontology

Members (6):
Dab1, Reln, Mecp2, Man2b1, Sox11, Agtr2

Gene list: MP_ABNORMAL_HIPPOCAMPUS_CA2_REGION_MORPHOLOGY
any structural anomaly of the smallest cytoarchitectural subregion of the Ammon's horn region of the hippocampal formation, located between CA3 and CA1, comprised of pyramidal neurons receiving both Schaffer collateral and mossy fiber input
Exact source: MP:0008265
